Organism: Caenorhabditis elegans
Source: Alliance of Genome Resources curated wild-type expression

Genes expressed here (3):
- elt-6 (Transcription factor elt-6): (Nematoda Life Stage, in situ reporter) PMID:11532911
- egl-18 (Putative transcription factor egl-18): (Nematoda Life Stage, in situ reporter) PMID:11532911
- ten-1 (EGF-like domain-containing protein;Teneurin-1;Tox-GHH domain-containing protein): (Nematoda Life Stage, in situ reporter) PMID:15936327

Structure: ABprappapp
embryonic cell
Identifier: WBbt:0006460
Parent terms: is a embryonic cell
